GO term: Wnt receptor catabolic process
Species: Xenopus laevis
Database: Gene Ontology annotations
Description: The chemical reactions and pathways resulting in the breakdown of a Wnt receptor. Internalized Wnt receptors can be recycled to the plasma membrane or sorted to lysosomes for protein degradation.
Identifier: GO:0038018
Synonyms: negative regulation of Wnt receptor signaling pathway by Wnt receptor degradation; Wnt receptor breakdown; Wnt receptor catabolism
Parent terms: is a receptor catabolic process; part of negative regulation of Wnt signaling pathway
Aspect: biological process
Evidence codes: IMP mutant phenotype; ISS sequence or structural similarity

Genes annotated directly (2):
- usp8.L (ubiquitin specific peptidase 8 L homeolog): acts upstream of or within negative effect, IMP (has input fzd1.L) PMID:32924931
- znrf3.S (zinc and ring finger 3 S homeolog): acts upstream of or within, ISS
